Restless legs syndrome susceptibility to 2
Homo sapiens, Enrichr library Rare Diseases AutoRIF ARCHS4 Predictions

Set type: genes associated with a disease
Resource: https://amp.pharm.mssm.edu/geneshot/

Genes (200):
KIF5A, BSN, NDRG2, SLC6A1, SPTBN4, ABAT, AQP4, SOWAHA, LGI3, CES2, GABBR1, NCAM1, THRA, LYNX1, SYT11, KIF1B, IQSEC1, KCNS1, CADM3, ATP1B2, FAM163B, DMTN, MAP1A, MTURN, GABRA1,
SNAP91, EPB41L1, DLGAP1, ARHGAP26, NAPB, ITPK1, ANK2, RIMS3, TTYH2, FMNL2, ATP2B3, B3GAT1, OPALIN, FNIP2, TMT1A, DOCK3, FAM131B, DNM3, ATP6V1B2, PLEKHH1, FBXL16, PAQR6, CAMK2A, DLG2, PPP3R1,
JPH3, DNM1, CLCN4, NDRG4, BLTP1, SV2B, CADM2, PSD3, AIFM3, SCD5, VSNL1, ATP6V0A1, TOLLIP, ERMN, RPH3A, CA11, PHYHIP, CAMK2B, CPLX2, TMEM59L, NRXN1, ATP9A, APLP1, ATP1A2, SIRPA,
CFLAR, KNDC1, ATP1A3, GPRC5B, ARHGAP21, ASPNAT, SYN1, C2, KCNT1, GNAO1, ADAM22, DLG4, SECISBP2L, COBL, ARHGEF11, SLC22A17, KCNA2, BRSK1, KCNJ10, DIRAS2, SOD2, SNN, RBFOX1, CPNE6, TMOD2,
FAIM2, SNAP25, KIAA0513, KCNC1, ACSL6, STX1B, ZBTB18, SYP, C1orf115, HPCAL4, RAB6B, SLC17A7, TP53INP2, ALDH2, ABCA2, RUNDC3A, PDZD4, RAPGEF4, NRXN2, PHF24, AK5, GAS7, ARNT2, NGEF, MAPK8IP2,
SEPTIN4, PNMA8B, FAM168A, GRIN1, CYRIA, RASGRF1, PPP2R2C, SLC12A5, CHN1, AKAP6, HAPLN4, TPPP, LONRF2, PSD2, SNCB, DNAAF9, MCF2L, CLSTN3, SELENOP, PLEKHB1, EPB41L3, PEX5L, SYN2, MYRIP, DTNA,
MOBP, SCN1B, APOL6, LMTK1, TTLL7, CASP5, WDFY3, SLC43A2, KCNQ2, TMEM151B, SLC5A11, CEND1, KCNJ9, SYT1, NCDN, GRIN2A, ARHGEF10L, SCN2A, SLC6A7, PACSIN1, STXBP1, ABR, CBX7, GK, CAMKK2,
SLC8A2, MAPRE3, RAPGEF2, RAPGEF5, NR1H4, PSD, CARNS1, KALRN, CAMK2N1, RP5-1187M17.10, DNAJB2, NFASC, RAP1GAP, DNAJC6, SCAMP5, KIF1A, ACSL1, HECTD4, NCS1, RAB11FIP4, SULT4A1, ATP8A1, SLC6A17, ATP2B2, IDS
